GO term: positive regulation of plasma cell differentiation
Species: Mus musculus
Database: Gene Ontology annotations
Description: Any process that activates or increases the frequency, rate or extent of plasma cell differentiation.
Identifier: GO:1900100
Synonyms: up regulation of plasma cell differentiation; up-regulation of plasma cell differentiation; upregulation of plasma cell differentiation
Parent terms: is a positive regulation of immune effector process; is a positive regulation of B cell differentiation; is a positive regulation of immune response; is a regulation of plasma cell differentiation
Regulates: positively regulates plasma cell differentiation
Aspect: biological process
Evidence codes: IMP mutant phenotype; ISO sequence orthology; ISS sequence or structural similarity

Genes annotated directly (4):
- Ddrgk1 (DDRGK domain containing 1): involved in, IMP PMID:30842412
- Il10 (interleukin 10): acts upstream of, ISO
- Il2 (interleukin 2): acts upstream of, ISO
- Xbp1 (X-box binding protein 1): involved in, ISS; ISO
